Gene list: Glycogen Metabolism(Homo sapiens)
Species: Homo sapiens
Database: Harmonizome dataset WikiPathways Pathways 2014
Link: http://www.wikipathways.org/instance/WP500_r63201
Set type: pathway

Genes (36):
AGL CALM1 CALM2 CALM3 GBE1 GSK3A GSK3B GYG1 GYG2 GYS1 GYS2 PGM1 PHKA1 PHKA2 PHKB PHKG1 PHKG2 PPP2CA PPP2CB PPP2R1A PPP2R1B PPP2R2A PPP2R2B PPP2R2C PPP2R3A
PPP2R3B PPP2R5A PPP2R5B PPP2R5C PPP2R5D PPP2R5E PTPA PYGB PYGL PYGM UGP2
